# positive regulation of cytoplasmic mRNA processing body assembly

Organism: Drosophila melanogaster
Source: Gene Ontology annotations
Aspect: biological process
Evidence codes: IEA electronic annotation; IMP mutant phenotype

Any process that increases the rate, frequency, or extent of the aggregation, arrangement and bonding together of proteins and RNA molecules to form a cytoplasmic mRNA processing body.

Genes annotated directly (3):
- PAN3 (Poly(A) specific ribonuclease subunit PAN3): involved in, IEA
- PAN2 (Poly(A)-binding protein-dependent poly(A) ribonuclease 2): involved in, IEA
- stau (staufen): involved in, IMP PMID:17403906

Identifier: GO:0010606
Parent terms: is a regulation of cytoplasmic mRNA processing body assembly; is a positive regulation of organelle assembly
Regulates: positively regulates P-body assembly
